Organism: Homo sapiens
Source: Harmonizome dataset Pathway Commons Protein-Protein Interactions
Set type: interacting protein
Association: protein-protein associations from low-throughput or high-throughput protein-protein interaction data
Measurement: association by data aggregation

Genes (7):
- ABL1 (ABL proto-oncogene 1, non-receptor tyrosine kinase)
- BOC (BOC cell adhesion associated, oncogene regulated)
- CDH1 (cadherin 1)
- CDH15 (cadherin 15)
- CDH2 (cadherin 2)
- CTNNB1 (catenin beta 1)
- MAP2K6 (mitogen-activated protein kinase kinase 6)

Gene set: CDON
cell adhesion associated, oncogene regulated. This gene encodes a cell surface receptor that is a member of the immunoglobulin superfamily. The encoded protein contains three fibronectin type III domains and five immunoglobulin-like C2-type domains. This protein is a member of a cell-surface receptor complex that mediates cell-cell interactions between muscle precursor cells and positively regulates myogenesis. [provided by RefSeq, Aug 2011] (NCBI Entrez Gene Database, 50937)
Link: http://www.ncbi.nlm.nih.gov/gene/50937
